abnormal learning
Drosophila melanogaster, FlyBase phenotype annotations (phenotypic class, or the anatomical structure affected)

Phenotype that is any abnormality in learning (GO:0007612). 'learning' is defined as: 'Any process in an organism in which a relatively long-lasting adaptive behavioral change occurs as the result of experience.'

Identifier: FBcv:0000397
Synonyms: learning defective
Parent terms: is a abnormal behavior
Child terms with annotated genes: decreased efficacy of learning (4)
Aspect: phenotypic class

Genes whose perturbation gives this phenotype (107):
- Itpr (Inositol 1,4,5,-trisphosphate receptor): Itpr<wc703> (adult stage, male) PMID:20631179; Itpr<90B.0> (adult stage, male) PMID:20631179; Itpr<wc361> (adult stage, male) PMID:20631179
- lama (lamina ancestor): lama<19.70> (adult stage) PMID:23284741
- pum (pumilio): pum<milord-1>
- Nmdar1 (NMDA receptor 1): Nmdar1<EP3511> PMID:22681692; Nmdar1<EP331> PMID:22681692; Nmdar1<EP331> (recessive) PMID:15823532; 1 more
- john: john<1>
- amn (amnesiac): amn<1>; amn<unspecified> (recessive) PMID:12770314; amn<unspecified> (recessive) PMID:8283252
- sca (scabrous): sca<5-120> PMID:21499254
- Orc3 (Origin recognition complex subunit 3): Orc3<P1> (recessive) PMID:1321066; Orc3<P> (recessive) PMID:2132815; Orc3<P1> PMID:10402193
- rho (rhomboid): rho<iks>
- Ent2 (Equilibrative nucleoside transporter 2): Ent2<NP7068> (recessive) PMID:20371825; Ent2<3> (recessive) PMID:20371825; Ent2<P124> (recessive) PMID:20371825; 1 more
- Psa (Puromycin sensitive aminopeptidase): Psa<18.56> (adult stage) PMID:23284741
- Drep2 (DNA fragmentation factor-related protein 2): Drep2<ex13> (recessive) PMID:25392983
- Sap47 (Synapse-associated protein 47kD): Sap47<201> PMID:21368063; Sap47<156> PMID:21368063
- futsch (futsch): futsch<olk1> (adult stage) PMID:15772149; futsch<olk3> (adult stage) PMID:15772149
- ckn (caskin): ckn<9.181> (adult stage) PMID:23284741
- osk (oskar): osk<norka>; osk<norka> (recessive) PMID:19543525
- w (white): w<1118> (adult stage) PMID:34884779
- mol (moladietz): mol<1>
- FoxP (Forkhead box P): FoxP<5-SZ-3955> (recessive) PMID:24964149
- drk (downstream of receptor kinase): drk<R1> PMID:19244537; drk<k02401> PMID:19244537; drk<ΔP24> PMID:19244537; 2 more
- mGluR (metabotropic Glutamate Receptor): mGluR<112b> (adult stage, dominant) PMID:23720628; mGluR<112b> (adult stage, male) PMID:20631179; mGluR<112b> PMID:25392983
- Tbh (Tyramine beta hydroxylase): Tbh<nM18> (conditional) PMID:21206762; Tbh<nM18> (male) PMID:23055498
- HmgD (High mobility group protein D): HmgD<10.66> (adult stage) PMID:23284741
- CG8321 (uncharacterized protein): CG8321<12.171> (adult stage) PMID:23284741
- G9a (G9a): G9a<DD1> (adult stage) PMID:21245904; G9a<DD2> (adult stage) PMID:21245904
- Oamb (Octopamine receptor in mushroom bodies): Oamb<unspecified> (male) PMID:23055498
- Mcm3 (Minichromosome maintenance 3): Mcm3<smu> (adult stage) PMID:27283469
- LIMK1 (LIM domain kinase 1): LIMK1<agn-X1> (female); LIMK1<agn-ts3> (heat sensitive); LIMK1<agn-ts3>; 1 more
- Atat (alpha-tubulin acetylase): Atat<12.222> (adult stage) PMID:23284741
- scb (scab): scb<Vol-2> (dominant) PMID:10751447; scb<Vol-1> (recessive) PMID:10751447; scb<Vol-3> (semidominant) PMID:10751447; 2 more
- pigeon (pigeon): pigeon<P1>; pigeon<P1> PMID:8295074; pigeon<P1> PMID:7576632
- Eph (Eph receptor tyrosine kinase): Eph<KD> PMID:22615969
- Raf (Raf oncogene): rafl<1> (recessive) PMID:19543525
- fs(1)Yb (female sterile (1) Yb): nov<1>
- stv (starvin): stv<19.28> (adult stage) PMID:23284741
- sxc (super sex combs): sxc<R313P> (adult stage, dominant, light conditional) PMID:35500025; sxc<A348T> (adult stage, light conditional, recessive) PMID:35500025; sxc<H537A> (adult stage, dominant, light conditional) PMID:35500025
- dod (dodo): dod<EY03779> (adult stage) PMID:34525372
- eag (ether a go-go): eag<4PM> PMID:7937834; eag<1> PMID:7937834
- ccd (central complex deranged): ccd<KS135> (larval stage, recessive); ccd<KS135> (recessive) PMID:4020527
- 12.95: 12.95<12.95> (adult stage) PMID:23284741
- mbm (mushroom body miniature): mbm<N337> PMID:8790424
- orb2::Mmus\Cpeb2: orb2::Mmus\Cpeb2<RBD.GFP> (adult stage) PMID:23083740
- beluy: beluy<2>
- cher (cheerio): cher<joy>
- rsh (radish): rsh<1> (semidominant); rsh<1> (recessive) PMID:7923375
- for (foraging): for<11.247> (adult stage) PMID:23284741; for<NP2614> (adult stage) PMID:23284741
- slmb (supernumerary limbs): slmb<pingiel>
- prt (portabella): prt<1> (adult stage) PMID:22017990
- CASK (CASK): CASK<β-null> PMID:24062638
- ikar: ikar<1>
- Appl (beta amyloid protein precursor-like): Appl<d> PMID:25609621
- Camta (Calmodulin-binding transcription activator): Camta<12.132> (adult stage) PMID:23284741
- dnc (dunce): Pde4<dnc-1> (third instar larval stage) PMID:25774758; Pde4<dnc-1> PMID:19158309; Pde4<dnc-1> (adult stage, dominant) PMID:22993428; 12 more
- Syn (Synapsin): Syn<97> PMID:21518740
- pyd (polychaetoid): pyd<11.272> (adult stage) PMID:23284741
- Oga (O-GlcNAcase): Oga<D133N> (adult stage, light conditional, recessive) PMID:35500025; Oga<KO> (adult stage, light conditional, recessive) PMID:35500025
- Tsc1 (Tsc1): Tsc1<R453X> (adult stage) PMID:27335463
- Fmr1 (Fragile X messenger ribonucleoprotein 1): Fmr1<B55> (dominant) PMID:25392983; Fmr1<5-HA-1014> (adult stage) PMID:27335463; Fmr1<CB-0950-3> (adult stage) PMID:27335463; 6 more
- Pka-R1 (Protein kinase, cAMP-dependent, regulatory subunit type 1): Pka-R1<7I5> (recessive); Pka-R1<11D4> (recessive); Pka-R1<11D4> PMID:9348350; 1 more
- 12.19: 12.19<12.19> (adult stage) PMID:23284741
- Ten-a (Tenascin accessory): Ten-a<cbd-KS96> (recessive) PMID:4020527
- Psn (Presenilin): Psn<46> (adult stage, male, progressive) PMID:20631179; Psn<B3> (adult stage, male, progressive) PMID:20631179; Psn<C2> (adult stage, male, progressive) PMID:20631179; 7 more
- Nf1 (Neurofibromin 1): Nf1<E2> (adult stage, dominant) PMID:21949657; Nf1<P2>; Nf1<P1> PMID:10706287; 1 more
- CrebB (Cyclic-AMP response element binding protein B): CrebB<b.hs> (heat sensitive) PMID:7923376
- AdoR (Adenosine receptor): AdoR<1> (recessive) PMID:20371825
- Nrx-1 (Neurexin 1): Nrx-1<Δ83> PMID:17498701; Nrx-1<HP35068> (adult stage) PMID:27335463
- Lapsyn (Leucine-rich repeat activity-regulated protein at synapses): Lapsyn<zg1> (dominant, third instar larval stage) PMID:21422168
- CG11357 (uncharacterized protein): CG11357<19.47> (adult stage) PMID:23284741
- tara (taranis): tara<11.244> (adult stage) PMID:23284741
- PQBP1 (Poly-glutamine tract binding protein 1): PQBP1<PL00109> (adult stage) PMID:20962230
- rg (rugose): rg<FDD> PMID:23100440; rg<1> PMID:23100440; rg<γ5> PMID:23100440
- rijiy: rijiy<1>
- Rtnl1 (Reticulon-like1): Rtnl1<12.172> (adult stage) PMID:23284741
- l(1)ts66 (lethal (1) ts66): l(1)ts66<1>
- tur (turnip): tur<1> PMID:6808513; tur<1> PMID:17246097; tur<1>; 4 more
- S6kII (Ribosomal protein S6 kinase II): S6kII<ign-P1> (male limited) PMID:15525759; S6kII<ign-Δ30-2> PMID:15525759; S6kII<t6.5> PMID:15525759; 1 more
- kl-2 (male fertility factor kl2): kl-2<14.29> (adult stage) PMID:23284741
- diana: diana<1>
- Ipp (Inositol polyphosphate 1-phosphatase): Ipp<3> (adult stage, male) PMID:20631179
- mura (murashka): mura<2>; mura<1>
- chico (chico): chico<1> (recessive) PMID:22342328; chico<1> (adult stage) PMID:27048332
- rut (rutabaga): Adcy1<rut-1084> (semidominant) PMID:1382471; Adcy1<MB1951> (recessive) PMID:1382471; Adcy1<unspecified> PMID:6327051; 9 more
- Prosap (prosap): Prosap<749> (adult stage) PMID:29074576; Prosap<8k> (adult stage) PMID:29074576
- Fas2 (Fasciclin 2): Fas2<rd2> PMID:11440718; Fas2<rd1> PMID:11440718
- Dop1R1 (Dopamine 1-like receptor 1): Dop1R1<attP> (male) PMID:22902500; Dop1R1<f02676> (recessive) PMID:17634358; Dop1R1<f02676> PMID:19521527
- sra (sarah): sra<1> PMID:14668437; sra<2> PMID:14668437
- 11.158: 11.158<11.158> (adult stage) PMID:23284741
- heph (hephaestus): heph<9.189> (adult stage) PMID:23284741; heph<18.104> (adult stage) PMID:23284741
- Pen (Pendulin): Pen<mbmB> (adult stage, recessive) PMID:31965871
- arap: arap<1>
- toi: toi<1> (recessive) PMID:19543525
- Ube3a (Ubiquitin protein ligase E3A): Ube3a<EP3214> (adult stage) PMID:27335463; Ube3a<Tag:MYC> (adult stage) PMID:25935478; Ube3a<unspecified> (dominant, larval stage, maternal effect) PMID:25935478; 1 more
- 18.94: 18.94<18.94> (adult stage) PMID:23284741
- P171: P171<P171> (recessive) PMID:10970024
- Blos1 (Biogenesis of lysosome-related organelles complex 1, subunit 1): Blos1<EY06269> PMID:25568125
- chyo: chyo<1>
- wun (wunen): wun<12.112> (adult stage) PMID:23284741
- 12.82: 12.82<12.82> (adult stage) PMID:23284741
- Ddc (Dopa decarboxylase): Ddc<ts1> PMID:6133219
- orb2 (orb2): orb2<ΔQΔAGFP> (adult stage) PMID:23083740; orb2<ΔAGFP> (adult stage) PMID:23083740; orb2<ΔQGFP> (adult stage) PMID:23083740
- gish (gilgamesh): gish<9.197> (adult stage) PMID:23284741
- CG42697 (uncharacterized protein): CG42697<14.86> (adult stage) PMID:23284741
- Nrx-IV (Neurexin IV): Nrx-IV<EP809> (adult stage) PMID:23284741
- Nlg4 (Neuroligin 4): Nlg4<MB03367> (adult stage) PMID:27335463
- nord (nord): nord<1>
- 14-3-3zeta (14-3-3zeta): 14-3-3ζ<X1> PMID:11606630; 14-3-3ζ<2.3> PMID:11606630
- Dysb (Dysbindin): Dysb<e01028> (recessive) PMID:25568125

Further genes annotated to more specific terms (2):
- CG11109 (uncharacterized protein)
- Tango2 (Transport and Golgi organization 2)
